Organism: Homo sapiens
Source: miEAA, NPInter mature

microRNAs (1):
- hsa-miR-1251-5p

microRNA set: NONHSAG016536
